Organism: Homo sapiens
Source: miEAA, miRTarBase mature

microRNAs (1):
hsa-miR-186-5p

microRNA set: HMOX2
